Gene set: antennal development (GO:0007469)
Species: Drosophila melanogaster
Database: FlyEnrichr library GO Biological Process GeneRIF Predicted zscore
Set type: genes predicted for the term from their co-expression with genes already linked to it

Genes (82):
Lar, en, pan, Inx2, ed, aPKC, sn, comm, Nrg, wnd, Alk, rg, elav, Rbfox1, heph, hbs, PlexB, exd, ab, N, 18w, tkv, chn, Ten-a, shg,
ewg, grh, sinu, sas, ds, noc, toy, RhoGAPp190, fwe, numb, hth, trn, ihog, Wnt5, EcR, Cirl, drl, ogre, CaMKII, Zyx, Fas3, nmo, Pka-C1, Sema2b, emc,
uif, esn, jing, TfAP-2, elB, mGluR, CtBP, Galphao, fj, Plc21C, Psi, AGO1, dlg1, Toll-7, fz, fz2, Nrx-IV, wg, ths, ft, Ephrin, TBPH, gogo, Cad99C, Eph,
B-H1, Sxl, Cip4, dally, dac, stan, Inx3
